# HLX (H2.0 like homeobox)

Organism: Homo sapiens
Source: ChEA3, Enrichr query co-occurrence library
Content: the 300 genes that most often appear with the factor in gene lists submitted for enrichment analysis

Co-occurring genes (299):
DLEC1, ATF3, BHLHE40, PXDN, EGR1, CXCR4, DDR2, AURKB, RGS2, TINAGL1, HOOK2, KLF4, FOS, TGFBI, THBS1, MAFB, SOCS3, DUSP6, JUNB, DUSP12, GADD45B, JUN, PTGS2, VIM, CXCL10,
SGK1, IER3, CEBPD, EMP1, PRDM1, CDKN1A, ETS1, KLF2, PTP4A3, ADM, CD93, KLF6, ZEB2, ZFP36, TNFRSF1B, FOSL2, ID3, CD44, SMIM29, NRP1, CEBPB, BASP1, DYSF, NFIL3, PLAUR,
FN1, NCOA3, HMOX1, CCL2, COL5A1, TNFAIP2, TXNIP, CRISPLD2, CCN1, RHOB, EGR2, CSF1R, DDIT4, SIRPA, CYP1B1, BCL6, DUSP5, CD14, TGM2, LMO2, COL1A1, ITM2C, SERPINE1, BTG2, ADAMTS1,
TNFAIP3, NFKBIA, PFKFB3, COL4A1, IFITM3, GBP2, MYC, ID2, PLPPR3, BCL3, TRIB1, CCN2, MMP2, VCAN, NR4A2, HHEX, LGALS1, ITGB2, FLI1, ICAM1, NIBAN1, NCF2, THBD, HHAT, ID1,
IRF8, PLAU, TLR2, IL1B, RASSF2, S1PR1, ZFP36L1, CITED2, ITGA5, COL4A2, PTGER4, IRF1, GDF15, CD74, MRTFA, PDE4B, SRGN, ETS2, FCER1G, GNG11, CD83, PHLDA1, LONP1, AHNAK, LAPTM5,
RUNX1, IGFBP3, LRRC32, ENG, MEF2C, S100A9, FBN1, SERPINE2, KCTD12, ZFP36L2, MMP9, ARL4C, CXCL12, NFKBIZ, EPAS1, COL3A1, ABCA1, HBEGF, PXMP2, SPARC, NELL2, IRS2, CTSS, TOX4, LGALS3,
DAB2, NDRG1, IFIT3, RCSD1, GADD45G, SULF2, ST8SIA4, MAF, DRAM1, SERPINB8, SLC15A3, TGFBR2, GADD45A, PKN1, COL6A2, PMEPA1, AKAP12, LYN, ANPEP, CFH, G0S2, RGCC, TLR4, OSER1, NR4A1,
HCK, ANXA1, LRIG1, IL1R1, VCAM1, TIMP1, PLK2, ACTA2, GSN, FOSB, TUBB6, PLEKHO1, SOCS2, S100A4, ISG15, FGL2, COL1A2, PLPP3, CXCL2, CCND1, MARCKS, PDGFRB, CSF1, C3, IGFBP4,
NCF4, ERRFI1, PLXND1, RGS1, COLEC11, IGFBP7, TBX3, IFI30, TNS1, DHRS3, MN1, CD82, CHST15, EBF1, FAM43A, C1QB, CD34, HEY1, HECA, S100A8, LPAR1, ALOX5AP, SMAD7, INHBA, HOOK3,
FLT1, MMP14, ADRB2, SLC40A1, CTSC, LGALS3BP, DPYSL2, CAVIN1, LOXL1, TBX2, RAB31, MAFF, GLIPR2, EMP3, CYTH4, S100A6, RBM47, TIMP2, JAG1, CEBPA, CAVIN2, TNC, ADAM19, COLEC12, SERPINF1,
COL6A3, TNS3, TYROBP, NOTCH1, COL18A1, CSF2RB, RGS18, TGFBR3, IRF7, ANXA2, DUSP10, LHFPL2, VEGFA, EFNB2, TSC22D3, SLC16A3, TRAF3, MEIS1, OLFML2B, SLC2A1, NID1, PTGS1, IL6, CCND2, TGIF1,
IER5, LSP1, FSCN1, LAMC1, IGFBP5, CXXC1, GATA3, GAS7, MYOF, FZD7, ADAM12, UPP1, SPHK1, IFIT2, SPRY1, PGF, FXYD5, BTG1, SPI1, CAV1, ARHGDIB, SERPING1, NR2F2, FES
